TRI-O-CRESYL PHOSPHATE
Homo sapiens, DSigDB

Evidence: PubChem bioassay activity

Targets (6):
- AHR (aryl hydrocarbon receptor): AhR Potency (uM) 30.7625 uM
- CYP19A1 (cytochrome P450 family 19 subfamily A member 1)
- ESR1 (estrogen receptor 1): Potency 3.8728 uM
- NFE2L2 (NFE2 like bZIP transcription factor 2): Ratio Potency (uM) 38.7277 uM
- NR1H4 (nuclear receptor subfamily 1 group H member 4)
- NR3C1 (nuclear receptor subfamily 3 group C member 1): Potency 27.6469 uM
